Heat shock protein 70kD, peptide-binding domain
Homo sapiens, Harmonizome dataset InterPro Predicted Protein Domain Annotations

Link: https://www.ebi.ac.uk/interpro/entry/IPR029047
Set type: protein domain
Association: protein-protein domain associations by sequence similarity to domain signatures
Measurement: association by computational motif search

Genes (12):
HSPA4L HSPA4 HSPA6 HSPA8 HSPH1 HSPA2 HSPA14 HSPA5 HSPA9 HSPA1L HYOU1 HSPA1A
